ADAMTS1
Homo sapiens, miEAA, miRTarBase mature

microRNAs (13):
hsa-miR-1180-3p hsa-miR-1224-3p hsa-miR-124-3p hsa-miR-26b-5p hsa-miR-4793-5p hsa-miR-5193 hsa-miR-5196-3p hsa-miR-581 hsa-miR-615-3p hsa-miR-660-3p hsa-miR-6854-3p hsa-miR-877-3p hsa-miR-92a-3p
